# Viral_Okada03_58genes

Organism: Homo sapiens
Source: GeneSigDB
Tissue: Viral
Study organism: Human
Platform: affy_HuGeneFL
Source paper: PMID 14675778, Table31

Table 3 Fifty-eight genes overexpressed in HCCs with mt-p53 compared with those with wt-p53 *DNA sequence was searched for the first 3000 bp upstream of the translation initiation site. Number corresponds to the upstream nucleotide of the translation initiation site. **Not determined.

Genes (57):
ADAM9, ADM, ANXA2, ARF4, ATP6V1E1, BAG6, BZW1, CALM1, CAPRIN1, CBX3, CCNG2, CDC42, CLIC1, CTSL, CYB5R3, DSTN, DYNLT3, EIF4G2, ETF1, FAM120A, HEXB, IDH1, LAMP1, LPGAT1, NPC1,
PDIA6, PGK1, PLS3, PPP1R11, PSMA1, PSMD14, PTGES3, PTMA, PTP4A2, RAB1A, RNF4, RPN2, S100A10, SPCS2, SSR1, SSR2, STT3A, SYPL1, TM9SF2, TMED2, TMED9, TMEM131, TPM3, TSG101, TWF1,
UBE2V2, UBXN4, VAT1, XRCC6, YWHAB, YWHAH, YWHAQ
